Gene list: abnormality of urine homeostasis
Species: Homo sapiens
Database: Harmonizome dataset HPO Gene-Disease Associations
Description: An abnormality of the composition of urine or the levels of its components. (Human Phenotype Ontology, HP_0003110)
Link: http://compbio.charite.de/hpoweb/showterm?id=HP:0003110
Set type: phenotype
Association: gene-phenotype associations by mapping disease genes to disease phenotypes
Measurement: association by data aggregation

Genes (339):
AASS, ABCC2, ABCD4, ACAD9, ACADM, ACADS, ACADVL, ACSF3, ACSL4, ACTN4, ACVRL1, ADAMTS13, AGGF1, AGK, AGXT, ALDH4A1, ALDOB, ALPL, AMMECR1, AMN, AMT, AP2S1, APOA1, APOE, APRT,
ARG1, ARHGDIA, ARSB, ASL, ATP5F1E, ATP7B, ATPAF2, AVPR2, BAZ1B, BCS1L, BSND, BTD, CAMKMT, CARD9, CASR, CBS, CD2AP, CD320, CD59, CDKN1C, CFH, CFHR5, CFTR, CLCN5, CLCNKA,
CLCNKB, CLDN16, CLDN19, CLEC7A, CLIP2, COA5, COL3A1, COL4A1, COL4A3, COL4A4, COL4A5, COQ2, COQ6, COQ8B, COX10, COX14, COX20, COX6B1, CPS1, CPT2, CTH, CTLA4, CTNS, CUBN, CYP11A1,
CYP11B2, CYP21A2, CYP24A1, CYP27B1, D2HGDH, DGKE, DGUOK, DHTKD1, DIS3L2, DLD, DNAJC19, DNASE1L3, EHHADH, ELN, ENG, ERCC6, ERCC8, ETFA, ETFB, ETFDH, ETHE1, FAH, FAN1, FARS2, FASTKD2,
FGA, FGF23, FH, FKRP, FMO3, FN1, FOXC2, FTCD, FUCA1, FXYD2, G6PC1, GALE, GALNS, GALT, GATA1, GATA3, GATA6, GATM, GBA1, GCDH, GCSH, GDF2, GLA, GLB1, GLDC,
GLYCTK, GNA11, GNAS, GNAS-AS1, GNPTAB, GNS, GRHPR, GTF2I, GTF2IRD1, GUCY2D, GUSB, H19, HADH, HADHA, HADHB, HBB, HCFC1, HGD, HGSNAT, HIBCH, HLA-DPB1, HLCS, HMBS, HMGCL, HMOX1,
HNF1B, HOGA1, HPRT1, HRAS, HYAL1, IDH2, IDS, IDUA, IFT122, IL17F, IL17RA, INF2, INPPL1, INSR, ISCU, ITGA8, IVD, KCNE5, KCNJ1, KCNJ10, KCNJ5, KIF1B, KRAS, LAMB2, LCAT,
LDHA, LIMK1, LMBRD1, LMNB2, LMX1B, LPIN1, LPIN2, LRP2, LYZ, MAFB, MCCC1, MCCC2, MCEE, MEFV, MMAA, MMAB, MMACHC, MMADHC, MMUT, MOCS1, MOCS2, MPC1, MT-CO1, MT-CO2, MT-CO3,
MT-ND1, MT-ND4, MT-ND5, MT-ND6, MT-TE, MT-TF, MT-TH, MT-TK, MT-TL1, MT-TQ, MT-TS1, MT-TS2, MT-TW, MTHFR, MTR, MTRR, MUC1, MYH9, MYO1E, NAGA, NAGLU, NEU1, NHERF1, NIPBL, NME1,
NPHP1, NPHS1, NPHS2, NR0B1, NR3C1, NT5C3A, OCRL, OFD1, OTC, OXCT1, PAH, PAPSS2, PAX2, PCCA, PCCB, PDSS2, PET100, PEX1, PEX5, PFKM, PGAM2, PGK1, PHEX, PHKA1, PIEZO1,
PIGA, PIGT, PLCE1, PLOD2, PMM2, PNP, POLG, POU6F2, PPM1B, PREPL, PRODH, PRPS1, PRTN3, PSTPIP1, PTH1R, PTPN22, PTPN3, PTPRO, PYGM, RAB40AL, RET, RFC2, RMRP, RRM2B, RYR1,
SARS2, SCARB2, SCNN1A, SCNN1B, SCNN1G, SDHB, SDHD, SERAC1, SGSH, SLC12A1, SLC12A3, SLC16A12, SLC19A2, SLC1A1, SLC22A12, SLC25A20, SLC2A2, SLC2A9, SLC34A1, SLC34A3, SLC36A2, SLC37A4, SLC3A1, SLC52A2, SLC5A1,
SLC5A2, SLC6A19, SLC6A20, SLC7A9, SLITRK6, SMAD4, SMARCAL1, SNAP29, SPINK5, SQSTM1, STAR, STAT1, STX16, SUCLA2, SUCLG1, SUMF1, SUOX, TACO1, TAT, TBL2, TCN2, TK2, TMEM70, TNFRSF11A, TNFRSF11B,
TRAF3IP2, TREX1, TRPC6, TSC1, TSC2, UMPS, UROS, VHL, VIPAS39, VPS13A, VPS33B, WDR19, WT1, YAP1
